resistance to chemicals: decreased (Congo red)
Candida albicans SC5314, Candida Genome Database phenotype annotations

Parent terms: is a resistance to chemicals: decreased

Genes whose perturbation gives this phenotype (1):
- PMT1 (dolichyl-phosphate-mannose-protein mannosyltransferase): null, homozygous diploid, classical genetics PMID:10809683
